Gene set: PMC9977968-Table1.XLSX-up-down-PDLIM7
Species: Homo sapiens
Database: Enrichr library Rummagene signatures
Study: PMC9977968
Set type: gene sets mined from supplementary tables of open-access papers
Resource: https://rummagene.com/

Labelled up (852):
ABCA13, ABHD2, ABR, ABTB1, ACAP1, ACTB, ACTN1, ADAM17, ADAM28, ADAMTS19, ADAP2, ADCY10, ADCY4, ADD1, ADGRE1, ADGRE2, ADGRE5, ADGRF1, ADGRG1, ADGRG3, AFDN, AHNAK, AIF1, AKAP10, AKAP8L,
AKIRIN1, ALDH3B1, ALYREF, AMER1, ANKAR, ANKRD11, ANKRD54, ANO1, ANP32A, ANP32CP, AP1S1, AP1S2, AP2S1, APBB1IP, APLP2, APOBR, APOL6, ARF6, ARHGAP22, ARHGAP26, ARHGAP35, ARHGAP4, ARHGAP9, ARHGDIB, ARL11,
ARMH1, ARNT, ARRB1, ARRB2, ARSA, ARSG, ASB11, ASCL2, ASCL3, ASGR1, ASGR2, ASIC4, ATF5, ATF6B, ATF7, ATG16L2, ATG7, ATP2A3, ATP2C2, ATRX, ATXN7L1, BAZ2A, BCL11B, BCL6, BICD2,
BLZF1, BPNT2, BRCA2, BRD2, BTBD2, C1QA, C1QB, C1QC, C3, C3AR1, CA10, CA6, CABIN1, CACNA2D4, CACNG5, CALD1, CALHM6, CALML4, CAMK1D, CAMSAP1, CAPN6, CAPNS2, CAPRIN1, CASP1, CASR,
CCDC124, CCDC13, CCDC15, CCDC81, CCDC88A, CCDC88B, CCL2, CCL8, CCNE1, CCNL2, CCNT1, CCR1, CCZ1, CCZ1B, CD14, CD163, CD180, CD200R1, CD200R1L, CD28, CD300A, CD300C, CD300LB, CD33, CD37,
CD4, CD44, CD52, CD53, CD6, CD7, CD72, CD74, CD79A, CD84, CD86, CDA, CDC37, CDC42, CDCP1, CDH20, CDH6, CEACAM1, CEACAM5, CEACAM6, CEACAM7, CEP104, CFAP53, CFAP91, CFLAR,
CFP, CGAS, CHCHD3, CHD7, CHMP4B, CHMP4BP1, CIC, CIZ1, CLCN7, CLDN18, CLEC10A, CLEC11A, CLEC4A, CLEC5A, CLEC7A, CLIP2, CLN6, CLPTM1, CMKLR1, CNPPD1, CNTN2, COL24A1, COL4A6, COL6A6, CORO1A,
COTL1, CPVL, CREB1, CSF1R, CSF2RA, CSF3R, CSRNP3, CTNNA3, CTSB, CTSD, CTSH, CTSS, CTSW, CUEDC1, CXCL11, CXCL16, CYBA, CYBB, CYBRD1, CYP1B1, CYP27A1, CYTH4, DAZAP2, DCAF15, DCAF5,
DEDD, DEF6, DHX9, DIPK1B, DNAH1, DNAH11, DNAH5, DNAJC4, DNASE1L1, DOCK2, DOCK4, DOCK5, DPEP2, DRD2, DSCAM, DUSP1, DUSP3, DYNC1H1, DYSF, EDDM3A, EDDM3B, EDN2, EHBP1L1, EHD1, EHD4,
EHMT1, EIF2S3, EIF2S3B, EIF5A, EIF5AL1, EMILIN2, EML4, EMP1, EMP3, ENG, EPB41L3, EPG5, EPHA4, EPOR, ERGIC3, ERO1B, ESRP1, ETS1, ETS2, ETV5, EVL, EXOSC6, EZR, F11, FAM124A,
FAM20A, FAM20C, FANCB, FARSA, FBRS, FBXL20, FBXO32, FCER1G, FCER2, FCGBP, FCGR2A, FCGR2B, FCGR2C, FCGRT, FCMR, FCN1, FCN2, FCRLA, FERMT3, FES, FFAR2, FKBP15, FLNA, FMNL1, FOSL2,
FOXC1, FOXN3, FPR1, FPR2, FPR3, FTH1P19, FTHL17, FTL, FXYD5, FYB1, FYRD1, GAA, GAB1, GALNT6, GALR2, GARIN2, GAS7, GATD3, GBP1, GBP2, GBP3, GFRA2, GGT7, GIMAP8, GIT2,
GLB1L2, GLCCI1, GLIPR2, GLMP, GLYR1, GMDS, GMEB1, GMFG, GNA15, GNAI2, GNGT2, GPAT2, GPATCH4, GPATCH8, GPR137, GPR85, GPSM3, GPX3, GREM2, GRIN2D, GRK2, GRK3, GRN, GTF2F1, GTF2IRD2,
GTF2IRD2B, HAVCR2, HBEGF, HCK, HCLS1, HCN1, HEMK2, HIPK1, HIVEP2, HK3, HLA-DMA, HLA-DQB1, HLA-DQB2, HLA-DRA, HLA-DRB1, HLA-DRB3, HLA-DRB4, HLA-DRB5, HMGA1, HMGA2, HMGB1, HMOX1, HNRNPL, HNRNPUL1, HORMAD1,
HPGDS, HSP90AB1, HSP90AB3P, HSPG2, ICAM1, ID1, IER5L, IFIH1, IFNAR2, IFNGR1, IGF2R, IKZF1, IL10, IL18RAP, IL1R2, IL20RA, IL27, IL2RG, IL6R, INPP4A, INPP5D, IQGAP1, IRF2BP2, ITGAM, ITGB2,
JAK3, JMJD1C, JUN, KANK3, KCNE3, KCNJ13, KCNJ15, KCTD16, KDF1, KDM1B, KDM2A, KDM6A, KDM6B, KLF13, KLF4, KLK1, KMO, KMT2C, KRT13, KRT7, KRT82, KYNU, LAIR1, LAIR2, LAMP1,
LAPTM5, LCP1, LCP2, LDLR, LGALS2, LGMN, LILRA1, LILRA2, LILRA3, LILRA4, LILRA5, LILRA6, LILRB1, LILRB2, LILRB5, LIMD2, LIMK1, LITAF, LPAR2, LPIN1, LRP1, LRRC25, LSG1, LSP1, LST1,
LTBP3, LUC7L3, LUZP1, LYN, LYVE1, LYZ, MACROH2A1, MAD1L1, MAFB, MAGEA10, MAGEA11, MAGEA3, MAGEA4, MAGEA6, MAGEA8, MAGEA9, MAGEA9B, MAP1A, MAP3K12, MAP3K8, MAP4K1, MAP9, MAPK1IP1L, MAPK4, MARCO,
MCOLN1, MCTP2, MED1, MED30, MEX3D, MICAL1, MILR1, MNDA, MNX1, MOB3A, MPEG1, MPIG6B, MRC1, MRPL43, MS4A3, MS4A4A, MS4A4E, MS4A6A, MS4A6E, MS4A7, MSR1, MXD1, MYH14, MYH4, MYO1F,
MYO1G, MYO3B, MYO7A, MYO9B, NAA15, NAAA, NADK, NAGK, NAMPT, NAPA, NCAPH2, NCF4, NCKAP1L, NDST2, NDUFS1, NEK9, NEU2, NFKBID, NFKBIZ, NFYA, NFYC, NIN, NINJ1, NIPBL, NLRC4,
NLRP1, NLRP3, NOL9, NOTCH2, NOXRED1, NPL, NR4A1, NR6A1, NRP2, NRROS, NSUN3, NSUN6, NUMA1, NUP54, NUP62, OAS1, OAZ2, OCRL, OGDH, OGFR, OLFM4, OLR1, OR7C1, OR7C2, OR8G1,
OSM, OTUD4, OVOL2, PADI4, PARVB, PARVG, PASK, PAX3, PDE4B, PDE4D, PDSS2, PDXDC1, PDXDC2P, PECAM1, PGP, PHACTR1, PHF5A, PICALM, PIEZO2, PIK3AP1, PIK3CG, PILRB, PIP4P1, PKIB, PKN1,
PKP2, PLAU, PLAUR, PLCB2, PLCG2, PLEKHO1, PLIN4, PLPP3, PLTP, PML, PNISR, PNN, POGK, POLG, POLM, POU2F2, PPFIBP2, PPP1R3E, PPP4R2, PPWD1, PRAM1, PREX1, PRKCD, PRKCSH, PRNP,
PRPF40A, PRSS1, PRSS2, PRSS3, PRSS3P2, PSAP, PSD4, PSENEN, PSG1, PSG3, PSG4, PSG6, PSG7, PSG8, PSG9, PTEN, PTGER3, PTP4A3, PTPN12, PTPRC, PTPRJ, PTPRR, PYHIN1, QKI, RAB12,
RAB3D, RAB5C, RAB7B, RABGEF1, RARA, RARS2, RASA2, RASGRP4, RASSF1, RASSF4, RASSF5, RBM14, RBM14-RBM4, RBM25, RDH16, REM2, RENBP, RERE, RFX2, RGS14, RGS4, RHOA, RHOB, RIN3, RIPOR1,
RMND5A, RNASE1, RNASE2, RNASE3, RNASE6, RNF121, RNF13, RNF141, RNF213, RPS6KA5, RRAD, RRP7A, RRP7BP, RSBN1, RTN1, RUFY2, S100A9, SAE1, SAMD9L, SAMSN1, SARDH, SATB1, SBNO2, SCAF11, SCAMP4,
SCARA5, SCIN, SDC3, SDHC, SDHD, SEC31B, SELENOO, SELPLG, SEMA4A, SEMG1, SEMG2, SERPINA1, SERPINB1, SERPINB2, SERPINI2, SF1, SF3B1, SH3BGRL3, SH3RF2, SH3TC1, SHKBP1, SIGLEC1, SIGLEC10, SIGLEC11, SIGLEC16,
SIGLEC24P, SIGLEC6, SIGLECL1, SIK3, SIRPB1, SIRPG, SLA, SLAMF8, SLC11A1, SLC12A9, SLC16A6, SLC1A2, SLC25A37, SLC2A5, SLC37A2, SLC43A2, SLC60A1, SLC7A7, SLCO2B1, SLFN5, SLX9, SMAD3, SMARCA2, SMARCA4, SMOC1,
SMPDL3A, SNAP23, SNAPC4, SNX20, SNX5, SOBP, SOCS3, SORL1, SP110, SPATA13, SPATA31A1, SPATA31A3, SPATA31A5, SPATA31A6, SPATA31A7, SPATA31C1, SPATA31C2, SPATA31E1, SPATA32, SPI1, SPON1, SPP1, SPPL3, SPSB3, SPTBN5,
SRC, SRGAP2, SRPK2, SRPRA, SRRM1, SRSF7, SSBP4, ST14, ST6GAL1, STAB1, STARD8, STAT1, STAT5B, STAT6, STC2, STING1, STK10, STK26, STMN3, STRN4, STX11, SUCNR1, SULF1, SYK, SYN2,
SYTL1, TACSTD2, TAF8, TAGLN, TAGLN2, TAL2, TAMALIN, TAPBP, TBXAS1, TCF7L2, TCIM, TCP11L2, TENM3, TEP1, TFEC, TGFB1, TGFBI, THBD, THEMIS2, TKT, TLE5, TLN1, TLR4, TLR6, TLR8,
TMC6, TMEM106A, TMEM121, TMEM127, TMEM144, TMEM259, TMPRSS6, TMTC2, TNFAIP2, TNFRSF10A, TNFRSF10B, TNFRSF10C, TNFRSF10D, TNFRSF11A, TNFRSF25, TNFSF13, TNRC6C, TOP3B, TOX3, TOX4, TPP1, TRA2B, TRABD, TRAF4, TREM2,
TREML2, TRIB1, TRIM25, TRNP1, TRPC4, TSC22D3, TSPAN4, TTC6, TUBGCP3, TULP3, TXLNB, TXNIP, TYMP, TYROBP, U2AF1L4, U2AF2, UBASH3B, UBE2D1, UBE3C, UBE4B, UGGT1, UNC13C, UPF1, UPP1, USP47,
VAMP8, VAV3, VPS13B, VPS35, VRK3, VSIG4, VWA5B2, WASF2, WEE1, WFDC8, WSB1, WWOX, YJEFN3, YTHDC2, ZBTB20, ZBTB38, ZBTB7A, ZC3H18, ZEB1, ZER1, ZFP36L2, ZFP91, ZNF296, ZNF438, ZNHIT2,
ZPLD1, ZYX
